# microtubule

Organism: Bos taurus
Source: Gene Ontology annotations
Aspect: cellular component
Evidence codes: IBA biological aspect of ancestor; IEA electronic annotation; ISS sequence or structural similarity

Any of the long, generally straight, hollow tubes of internal diameter 12-15 nm and external diameter 24 nm found in a wide variety of eukaryotic cells; each consists (usually) of 13 protofilaments of polymeric tubulin, staggered in such a manner that the tubulin monomers are arranged in a helical pattern on the microtubular surface, and with the alpha/beta axes of the tubulin subunits parallel to the long axis of the tubule; exist in equilibrium with pool of tubulin monomers and can be rapidly assembled or disassembled in response to physiological stimuli; concerned with force generation, e.g. in the spindle.

Genes annotated directly (20):
- CDK2AP2 (cyclin dependent kinase 2 associated protein 2): is active in, IBA | located in, ISS
- CEP57 (centrosomal protein 57): located in, ISS PMID:12717444
- DNM1L (dynamin 1 like): colocalizes with, IEA | is active in, IBA
- DNM2 (dynamin 2): is active in, IBA | located in, ISS
- DPYSL2 (dihydropyrimidinase like 2): colocalizes with, ISS
- GAS2L2 (growth arrest specific 2 like 2): colocalizes with, ISS
- KCNAB2 (potassium voltage-gated channel subfamily A regulatory beta subunit 2): colocalizes with, ISS
- KIF2A (kinesin family member 2A): colocalizes with, IEA | is active in, IBA
- MAP1S (microtubule associated protein 1S): is active in, IBA | located in, IEA; ISS
- MAPRE1 (microtubule associated protein RP/EB family member 1): is active in, ISS | located in, ISS
- MATCAP1 (microtubule associated tyrosine carboxypeptidase 1): is active in, IEA
- MID2 (midline 2): colocalizes with, IEA | located in, IEA
- SPEF1 (sperm flagellar 1): located in, IEA; ISS
- TPGS1 (tubulin polyglutamylase complex subunit 1): is active in, IEA
- TPPP (tubulin polymerization promoting protein): colocalizes with, ISS; IBA
- TPPP2 (tubulin polymerization promoting protein family member 2): colocalizes with, IBA
- TPPP3 (tubulin polymerization promoting protein family member 3): colocalizes with, IBA
- TUBB2B (tubulin, beta 2B class IIb): located in, IEA | is active in, IBA
- TUBB3 (tubulin beta 3 class III): located in, IEA | is active in, IBA
- TUBB4A (tubulin beta 4A class IVa): located in, IEA | is active in, IBA

Genes annotated directly: is active in, IBA (23):
DCDC2, DCDC2B, DCDC2C, DNM1, DRC4, F1N4G9, FSD1, KIF12, KIF13A, KIF15, KIF16B, KIF1C, KIF20A, KIF20B, KIF22, KIF2B, KIF5A, KIF6, KIF7, MTCL1, MTCL3, MX1, MX2

Genes annotated directly: is active in, IBA | located in, IEA (21):
- AKNA (AT-hook transcription factor)
- TUBA1B (tubulin, alpha 1b)
- TUBA3E (tubulin, alpha 3e)
- TUBB (tubulin beta class I)
- MTCL2 (microtubule crosslinking factor 2)
- TUBAL3 (tubulin alpha like 3)
- TUBE1 (tubulin epsilon 1)
- MAP1A (microtubule associated protein 1A)
- MAP6 (microtubule associated protein 6)
- LOC112443216 (tubulin alpha-1C chain)
- TUBA1C (tubulin alpha 1c)
- TUBA8 (tubulin alpha 8)
- TUBB4B (tubulin beta 4B class IVb)
- LOC782966 (tubulin alpha-1 chain)
- MAP1B (microtubule associated protein 1B)
- CENPE (centromere protein E)
- TUBA4A (tubulin alpha 4a)
- TUBB6 (tubulin beta 6 class V)
- MAP6D1 (MAP6 domain containing 1)
- TUBA1A (tubulin, alpha 1a)
- TUBA1D (tubulin, alpha 3d)

Genes annotated directly: colocalizes with, IEA (4):
SYBU, TOGARAM1, CDK5RAP3, MAPRE3

Genes annotated directly: located in, IEA (57):
- ARHGEF2 (Rho/Rac guanine nucleotide exchange factor 2)
- ASPM (assembly factor for spindle microtubules)
- ATAT1 (alpha tubulin acetyltransferase 1)
- CAMSAP1 (calmodulin regulated spectrin associated protein 1)
- CAMSAP2 (calmodulin regulated spectrin associated protein family member 2)
- CAMSAP3 (calmodulin regulated spectrin associated protein family member 3)
- CAPN6 (calpain 6)
- CCT2 (chaperonin containing TCP1 subunit 2)
- CCT3 (chaperonin containing TCP1 subunit 3)
- CCT4 (chaperonin containing TCP1 subunit 4)
- CCT5 (chaperonin containing TCP1 subunit 5)
- CCT6A (chaperonin containing TCP1 subunit 6A)
- CCT7 (chaperonin containing TCP1 subunit 7)
- CSPP1 (centrosome and spindle pole associated protein 1)
- DYNC1H1 (dynein cytoplasmic 1 heavy chain 1)
- DYNC1I2 (dynein cytoplasmic 1 intermediate chain 2)
- DYNC2H1 (dynein cytoplasmic 2 heavy chain 1)
- EML1 (EMAP like 1)
- EML4 (EMAP like 4)
- FHDC1 (FH2 domain containing 1)
- HDAC6 (histone deacetylase 6)
- IQGAP1 (IQ motif containing GTPase activating protein 1)
- KATNAL1 (katanin catalytic subunit A1 like 1)
- KATNAL2 (katanin catalytic subunit A1 like 2)
- KATNB1 (katanin regulatory subunit B1)
- KIF11 (kinesin family member 11)
- KIF14 (kinesin family member 14)
- KIF9 (kinesin family member 9)
- KLC1 (kinesin light chain 1)
- KLC2 (kinesin light chain 2)
- KLC3 (kinesin light chain 3)
- KLC4 (kinesin light chain 4)
- LOC100295712 (tubulin alpha-3 chain)
- LOC533307 (tubulin beta chain)
- LRPPRC (leucine rich pentatricopeptide repeat containing)
- MACF1 (microtubule actin crosslinking factor 1)
- MAP2 (microtubule associated protein 2)
- MAP3K11 (mitogen-activated protein kinase kinase kinase 11)
- MAP7D2 (MAP7 domain containing 2)
- MID1 (midline 1)
- NAV3 (neuron navigator 3)
- NDRG1 (N-myc downstream regulated 1)
- NUSAP1 (nucleolar and spindle associated protein 1)
- RADIL (Rap associating with DIL domain)
- SARM1 (sterile alpha and TIR motif containing 1)
- SEPTIN9 (septin 9)
- SHTN1 (shootin 1)
- SIRT2 (sirtuin 2)
- SPAST (spastin)
- TCP1 (t-complex 1)
- TCP11L1 (t-complex 11 like 1)
- TPX2 (TPX2 microtubule nucleation factor)
- TUBB1 (tubulin beta 1 class VI)
- TUBD1 (tubulin delta 1)
- TUBG1 (tubulin gamma 1)
- TUBG2 (tubulin gamma 2)
- WDR47 (WD repeat domain 47)

Further genes annotated to more specific terms (135):
- A0A3Q1MUD5
- A0AAA9SGM6
- ABRAXAS2 (abraxas 2, BRISC complex subunit)
- APC (APC regulator of WNT signaling pathway)
- APC2 (APC regulator of WNT signaling pathway 2)
- ARHGAP18 (Rho GTPase activating protein 18)
- ARL3 (ADP ribosylation factor like GTPase 3)
- ARL6 (ADP ribosylation factor like GTPase 6)
- AURKA (aurora kinase A)
- AURKB (aurora kinase B)
- BBLN (bublin coiled coil protein)
- BICD1 (BICD cargo adaptor 1)
- BIRC5 (baculoviral IAP repeat containing 5)
- CALM2 (calmodulin 2)
- CDK1 (cyclin dependent kinase 1)
- CENPV (centromere protein V)
- CEP162 (centrosomal protein 162)
- CEP295 (centrosomal protein 295)
- CFAP107 (cilia and flagella associated protein 107)
- CFAP126 (cilia and flagella associated protein 126)
- CFAP141 (cilia and flagella associated protein 141)
- CFAP144 (cilia and flagella associated protein 144)
- CFAP161 (cilia and flagella associated protein 161)
- CFAP20 (cilia and flagella associated protein 20)
- CFAP206 (cilia and flagella associated protein 206)
- CFAP210 (cilia and flagella associated protein 210)
- CFAP276 (cilia and flagella associated protein 276)
- CFAP45 (cilia and flagella associated protein 45)
- CFAP52 (cilia and flagella associated protein 52)
- CFAP53 (cilia and flagella associated protein 53)
- CFAP68 (cilia and flagella associated protein 68)
- CFAP77 (cilia and flagella associated protein 77)
- CFAP90 (cilia and flagella associated protein 90)
- CFAP95 (cilia and flagella associated protein 95)
- CFAP96 (cilia and flagella associated protein 96)
- CHMP1B (charged multivesicular body protein 1B)
- CHMP3 (charged multivesicular body protein 3)
- CHMP4A (charged multivesicular body protein 4A)
- CHMP4C (charged multivesicular body protein 4C)
- CHMP5 (charged multivesicular body protein 5)
- CHMP6 (charged multivesicular body protein 6)
- CIMAP1D (CIMAP1 family member D)
- CIMIP2A (ciliary microtubule inner protein 2A)
- CIMIP2B (ciliary microtubule inner protein 2B)
- CIMIP2C (ciliary microtubule inner protein 2C)
- CKAP5 (cytoskeleton associated protein 5)
- CLIP2 (CAP-Gly domain containing linker protein 2)
- CLIP3 (CAP-Gly domain containing linker protein 3)
- CLMP (CXADR like membrane protein)
- CSNK1D (casein kinase 1 delta)
- CUL3 (cullin 3)
- CYLD (CYLD lysine 63 deubiquitinase)
- DCXR (dicarbonyl and L-xylulose reductase)
- EFCAB6 (EF-hand calcium binding domain 6)
- EFHB (EF-hand domain family member B)
- EFHC1 (EF-hand domain containing 1)
- EFHC2 (EF-hand domain containing 2)
- EML3 (EMAP like 3)
- ENKD1 (enkurin domain containing 1)
- ENKUR (enkurin, TRPC channel interacting protein)
- F1MFW0
- FAM161A (FAM161 centrosomal protein A)
- FAM161B (FAM161 centrosomal protein B)
- GAS2L1 (growth arrest specific 2 like 1)
- GRAMD2B (GRAM domain containing 2B)
- GTSE1 (G2 and S-phase expressed 1)
- HAUS1 (HAUS augmin like complex subunit 1)
- HAUS3 (HAUS augmin like complex subunit 3)
- HAUS4 (HAUS augmin like complex subunit 4)
- HAUS6 (HAUS augmin like complex subunit 6)
- HAUS7 (HAUS augmin like complex subunit 7)
- HID1 (HID1 domain containing)
- IFT70A (tetratricopeptide repeat domain 30A)
- IFT70B (tetratricopeptide repeat domain 30B)
- KIF18A (kinesin family member 18A)
- KIF18B (kinesin family member 18B)
- KIF2C (kinesin family member 2C)
- KIF3B (kinesin family member 3B)
- KIF3C (kinesin family member 3C)
- KIFAP3 (kinesin associated protein 3)
- KLHL21 (kelch like family member 21)
- KNSTRN (kinetochore localized astrin (SPAG5) binding protein)
- KNTC1 (kinetochore associated 1)
- LOC132343308 (spindle and kinetochore-associated protein 2-like)
- MAP10 (microtubule associated protein 10)
- MAPRE2 (microtubule associated protein RP/EB family member 2)
- MISP (mitotic spindle positioning)
- MNS1 (meiosis specific nuclear structural 1)
- MTUS2 (microtubule associated scaffold protein 2)
- NCKAP5L (NCK associated protein 5 like)
- NME7 (NME/NM23 family member 7)
- PACRG (parkin coregulated)
- PAFAH1B1 (platelet activating factor acetylhydrolase 1b regulatory subunit 1)
- PIERCE1 (piercer of microtubule wall 1)
- PIERCE2 (piercer of microtubule wall 2)
- PLK1 (polo like kinase 1)
- PSRC1 (proline and serine rich coiled-coil 1)
- REEP2 (receptor accessory protein 2)
- REEP4 (receptor accessory protein 4)
- RIBC1 (RIB43A domain with coiled-coils 1)
- RIBC2 (RIB43A domain with coiled-coils 2)
- RMDN1 (regulator of microtubule dynamics 1)
- RMDN2 (regulator of microtubule dynamics 2)
- RMDN3 (regulator of microtubule dynamics 3)
- SAXO1 (stabilizer of axonemal microtubules 1)
- SAXO4 (stabilizer of axonemal microtubules 4)
- SCTR (secretin receptor)
- SELENOS (selenoprotein S)
- SERP1 (stress associated endoplasmic reticulum protein 1)
- SKA1 (spindle and kinetochore associated complex subunit 1)
- SKA2 (spindle and kinetochore associated complex subunit 2)
- SKA3 (spindle and kinetochore associated complex subunit 3)
- SLAIN2 (SLAIN motif family member 2)
- SNPH (syntaphilin)
- SPACA9 (sperm acrosome associated 9)
- SPAG5 (sperm associated antigen 5)
- SPAG8 (sperm associated antigen 8)
- SPMIP10 (sperm microtubule inner protein 10)
- SPMIP11 (sperm microtubule inner protein 11)
- SPMIP8 (sperm microtubule inner protein 8)
- SPMIP9 (sperm microtubule inner protein 9)
- SVIL (supervillin)
- TBCB (tubulin folding cofactor B)
- TEKT1 (tektin 1)
- TEKT2 (tektin 2)
- TEKT3 (tektin 3)
- TEKT4 (tektin 4)
- TEKT5 (tektin 5)
- TEKTIP1 (tektin bundle interacting protein 1)
- TEKTL1 (tektin like 1)
- TMEM214 (transmembrane protein 214)
- TPT1 (tumor protein, translationally-controlled 1)
- TTL (tubulin tyrosine ligase)
- TUBGCP3 (tubulin gamma complex component 3)
- ZW10 (zw10 kinetochore protein)

Identifier: GO:0005874
Synonyms: microtubuli; microtubulus
Parent terms: is a polymeric cytoskeletal fiber; part of microtubule cytoskeleton
Child terms with annotated genes: spindle microtubule (56); cytoplasmic microtubule (92); dendritic microtubule (1); microtubule end (22)
